OOSP2 (Homo sapiens): relations recorded in curated interaction databases

OOSP2 interacts with ECT2 (BioGRID) [PMID 22990118]; HTT (IntAct) [PMID 32814053]; PSEN1 (IntAct) [PMID 32814053]; SNCA (IntAct) [PMID 32814053].